Organism: Mus musculus
Source: Mouse Genome Informatics, Mammalian Phenotype annotations of single-gene genotypes

Genes whose perturbation gives this phenotype (1):
- Foxf2 (forkhead box F2): Foxf2<W174R>/Foxf2<+> PMID:22022403

Phenotype: abnormal ciliary muscle morphology
any structural anomaly of the ring of smooth muscle in the eye's vascular layer that forms the main part of the ciliary body, controls accommodation for viewing objects at varying distances, and regulates the flow of aqueous humor into the canal of Schlemm
Identifier: MP:0014163
Parent terms: is a abnormal intraocular muscle morphology; is a abnormal ciliary body morphology
